Organism: Mus musculus
Source: Mouse Genome Informatics, Mammalian Phenotype annotations of single-gene genotypes

Genes whose perturbation gives this phenotype (114):
- Abl1 (Abl proto-oncogene 1, non-receptor tyrosine kinase): Abl1<tm1Mlg>/Abl1<tm1Mlg> PMID:2065352; Abl1<m1>/Abl1<m1> PMID:2065353
- Apex2 (apurinic/apyrimidinic endonuclease 2): Apex2<tm1Yun>/Y PMID:15319281
- Atm (ataxia telangiectasia mutated): Atm<tm1Bal>/Atm<tm1Bal> PMID:8843194; Atm<tm1Fwa>/Atm<tm1Fwa> PMID:10716718; Atm<tm1Mfl>/Atm<tm1Mfl> PMID:11389091
- Bcl10 (B cell leukemia/lymphoma 10): Bcl10<tm1Mak>/Bcl10<tm1Mak> PMID:11163238
- Bcl2 (B cell leukemia/lymphoma 2): Bcl2<tm1Dlo>/Bcl2<tm1Dlo> PMID:8170972
- Bmi1 (Bmi1 proto-oncogene, polycomb ring finger): Bmi1<tm1Brn>/Bmi1<tm1Brn> PMID:7926765
- Braf (B-Raf proto-oncogene, serine/threonine kinase): Braf<tm1Bbd>/Braf<+> PMID:21383153
- Cacybp (calcyclin binding protein): Cacybp<GT(OST39970)Lex>/Cacybp<GT(OST39970)Lex> PMID:16413921
- Casp3 (caspase 3): Casp3<tm1Flv>/Casp3<tm1Flv> PMID:8934524
- Ccl21a (C-C motif chemokine ligand 21 (serine)): Ccl21a<tm1Yout>/Ccl21a<tm1Yout> PMID:28611158
- Ccr9 (C-C motif chemokine receptor 9): Ccr9<tm1Ccb>/Ccr9<tm1Ccb> PMID:15484191
- Cd247 (CD247 antigen): Cd247<tm1Lov>/Cd247<tm1Lov> PMID:7688481; Cd247<tm1Mhu>/Cd247<tm1Mhu> PMID:8223495; Cd247<tm1Tks>/Cd247<tm1Tks> PMID:8223445; 2 more
- Cd3g (CD3 antigen, gamma polypeptide): Cd3g<tm1Amk>/Cd3g<tm1Amk> PMID:10523604; Cd3g<tm1.1Cage>/Cd3g<tm1.1Cage> PMID:19801521
- Cd5l (CD5 antigen-like): Cd5l<tm1Nto>/Cd5l<tm1Nto> PMID:9892623
- Cd8b1 (CD8 subunit beta 1): Cd8b1<tm1Wpfl>/Cd8b1<tm1Wpfl> PMID:8064243; Cd8b1<tm1Litt>/Cd8b1<tm1Litt> PMID:9647223
- Cdk6 (cyclin dependent kinase 6): Cdk6<tm1Phin>/Cdk6<tm1Phin> PMID:19155308; Cdk6<tm2.1Phin>/Cdk6<tm2.1Phin> PMID:21508411; Cdk6<tm4.1Phin>/Cdk6<tm4.1Phin> PMID:21508411
- Col10a1 (collagen, type X, alpha 1): Col10a1<tm1Bhr>/Col10a1<tm1Bhr> PMID:10811836
- Coro1a (coronin, actin binding protein 1A): Coro1a<koy>/Coro1a<koy> PMID:18836449; Coro1a<tm1Achn>/Coro1a<tm1Achn> PMID:18836449
- Crebbp (CREB binding protein): Crebbp<tm1Pkb>/Crebbp<tm1Pkb> PMID:12384703
- Crip3 (cysteine-rich protein 3): Crip3<tm1Mjb>/Crip3<tm1Mjb> PMID:11713292
- Cux1 (cut-like homeobox 1): Cux1<tm1Rhsc>/Cux1<tm1Rhsc> PMID:11739170
- Dclre1c (DNA cross-link repair 1C): Dclre1c<tm1Fwa>/Dclre1c<tm1Fwa> PMID:12504013; Dclre1c<tm2Mcow>/Dclre1c<tm2Mcow> PMID:15699179; Dclre1c<tm1Jsek>/Dclre1c<tm1Jsek> PMID:19349461; 2 more
- Dmtf1 (cyclin D binding myb like transcription factor 1): Dmtf1<tm1Cjs>/Dmtf1<tm1Cjs> PMID:10898794
- Dnmt3b (DNA methyltransferase 3B): Dnmt3b<tm7Enl>/Dnmt3b<tm7Enl> PMID:16501171; Dnmt3b<tm6Enl>/Dnmt3b<tm7Enl> PMID:16501171; Dnmt3b<tm6Enl>/Dnmt3b<tm6Enl> PMID:16501171; 2 more
- E2f4 (E2F transcription factor 4): E2f4<tm1Jrn>/E2f4<tm1Jrn> PMID:10983977
- Elk4 (ETS transcription factor ELK4): Elk4<tm1Rtr>/Elk4<tm1Rtr> PMID:14770179
- Ep300 (E1A binding protein p300): Ep300<tm1Pkb>/Ep300<tm1Pkb> PMID:12384703
- Esr1 (estrogen receptor 1 (alpha)): Esr1<tm1Ksk>/Esr1<tm1Ksk> PMID:10510352
- Ets1 (Ets proto-oncogene 1, transcription factor): Ets1<tm2Jml>/Ets1<tm2Jml> PMID:9806641
- Fli1 (Fli1 proto-oncogene, ETS transcription factor): Fli1<tm1Ber>/Fli1<tm1Ber> PMID:8649378
- Fos (Fos proto-oncogene, AP-1 transcription factor subunit): Fos<tm1Wag>/Fos<tm1Wag> PMID:1465144
- Foxn1 (forkhead box N1): Foxn1<tm1Nrm>/Foxn1<tm1Nrm> PMID:14528302
- Foxp3 (forkhead box P3): Foxp3<tm3Tch>/Foxp3<+> PMID:17273171
- Fyb1 (FYN binding protein 1): Fyb1<tm1Gak>/Fyb1<tm1Gak> PMID:11567141
- Gabpa (GA repeat binding protein, alpha): Gabpa<Gt(XH074)Byg>/Gabpa<Gt(XH074)Byg> PMID:15361867
- Gata3 (GATA binding protein 3): Gata3<tm2Jeng>/Gata3<tm2Jeng> PMID:19934022
- Gfi1 (growth factor independent 1 transcription repressor): Gfi1<tm1Tmo>/Gfi1<tm1Tmo> PMID:11810106; Gfi1<tm2Tmo>/Gfi1<tm2Tmo> PMID:15252036; Gfi1<tm4Tmo>/Gfi1<tm4Tmo> PMID:16397623; 1 more
- Gimap3 (GTPase, IMAP family member 3): Gimap3<tm1.1Yout>/Gimap3<tm1.1Yout> PMID:24510501
- Grap2 (GRB2-related adaptor protein 2): Grap2<tm1Eac>/Grap2<tm1Eac> PMID:15265900; Grap2<tm1Amch>/Grap2<tm1Amch> PMID:11239162
- Hax1 (HCLS1 associated X-1): Hax1<tm1.1Gach>/Hax1<tm1.1Gach> PMID:20865787
- Id3 (inhibitor of DNA binding 3): Id3<tm2.1Cmu>/Id3<tm2.1Cmu> PMID:21857655
- Ikzf1 (IKAROS family zinc finger 1): Ikzf1<plstc>/Ikzf1<+> PMID:12871645
- Il2rg (interleukin 2 receptor, gamma chain): Il2rg<tm1Sug>/Y PMID:8562967; Il2rg<tm1Krf>/Il2rg<tm1Krf> PMID:10523604
- Il6st (interleukin 6 signal transducer): Il6st<tm1Wme>/Il6st<tm1Wme> PMID:9815272
- Il7 (interleukin 7): Il7<tm1Dnax>/Il7<tm1Dnax> PMID:11034372; Il7<tm1.1Mysl>/Il7<tm1.1Mysl> PMID:23657000
- Il7r (interleukin 7 receptor): Il7r<tm1Imx>/Il7r<tm1Imx> PMID:17325202; Il7r<tm1Abra>/Il7r<tm1Abra> PMID:17325202; Il7r<tm1Imx>/Il7r<tm1Imx> PMID:11034372
- Ing1 (inhibitor of growth family, member 1): Ing1<Gt(OST206270)Lex>/Ing1<Gt(OST206270)Lex> PMID:17332334
- Inpp5d (inositol polyphosphate-5-phosphatase D): Inpp5d<el20>/Inpp5d<el20> PMID:21421839
- Jak1 (Janus kinase 1): Jak1<tm1Rds>/Jak1<tm1Rds> PMID:9590172
- Jak3 (Janus kinase 3): Jak3<tm1Tks>/Jak3<tm1Tks> PMID:8777722; Jak3<bfy>/Jak3<bfy>; Jak3<tm1Ljb>/Jak3<tm1Ljb> PMID:11034372
- Kit (Kit proto-oncogene receptor tyrosine kinase): Kit<W-vkd>/Kit<W-vkd> PMID:12354381
- Kitl (kit ligand): Kitl<tm3.1Pbes>/Kitl<tm3.1Pbes> PMID:19874813
- Klf13 (Kruppel-like transcription factor 13): Klf13<tm1Kren>/Klf13<tm1Kren> PMID:17442931
- Kmt2e (lysine (K)-specific methyltransferase 2E): Kmt2e<tm1.1Hjf>/Kmt2e<+> PMID:18952892; Kmt2e<tm1.1Hjf>/Kmt2e<tm1.1Hjf> PMID:18952892
- Lair1 (leukocyte-associated Ig-like receptor 1): Lair1<tm1.1Jco>/Lair1<tm1.1Jco> PMID:22156345
- Lat (linker for activation of T cells): Lat<tm1Les>/Lat<tm1Les> PMID:10204488; Lat<tm1.1Lov>/Lat<tm1.1Lov> PMID:12065840; Lat<tm1Bpay>/Lat<tm1Bpay> PMID:12871507
- Lck (lck proto-oncogene, Src family tyrosine kinase): Lck<tm1Mak>/Lck<tm1Mak> PMID:1579166; Lck<tm1Dbs>/Lck<tm1Dbs> PMID:16923964
- Lcp2 (lymphocyte cytosolic protein 2): Lcp2<twm>/Lcp2<twm>; Lcp2<tm1.1Wz>/Lcp2<tm1.1Wz> PMID:19401562
- Lig4 (ligase IV, DNA, ATP-dependent): Lig4<tm1Fwa>/Lig4<tm1Fwa> PMID:10911993; Lig4<tm2.1Fwa>/Lig4<tm2.1Fwa> PMID:20133615
- Lrrc8a (leucine rich repeat containing 8A VRAC subunit A): Lrrc8a<tm1.1Geha>/Lrrc8a<tm1.1Geha> PMID:24752297
- Maml1 (mastermind like transcriptional coactivator 1): Maml1<tm1Mkit>/Maml1<tm1Mkit> PMID:17535917
- Mdm2 (MDM2 proto-oncogene): Mdm2<tm1Bay>/Mdm2<tm1Mep> PMID:12509446
- Mirc14: Mirc14<tm1.2Czc>/Mirc14<tm1.2Czc> PMID:22916024; Mirc14<tm1.2Flv>/Mirc14<tm1.2Flv> PMID:23623381
- Mtor (mechanistic target of rapamycin kinase): Mtor<tm1Lgm>/Mtor<tm1Lgm> PMID:21079150
- Myb (Myb proto-oncogene, transcription factor): Myb<tm1Jof>/Myb<tm1Jof> PMID:12941699; Myb<tm1Jof>/Myb<tm1Ssp> PMID:12941699; Myb<M303V>/Myb<M303V> PMID:15691758
- Ncaph2 (non-SMC condensin II complex, subunit H2): Ncaph2<nes>/Ncaph2<nes> PMID:17640884
- Nfkbia (nuclear factor of kappa light polypeptide gene enhancer in B cells inhibitor, alpha): Nfkbia<tm1Fey>/Nfkbia<tm1Fey> PMID:11067893
- Nhej1 (non-homologous end joining factor 1): Nhej1<tm1.1Ics>/Nhej1<tm1.1Ics> PMID:23207905; Nhej1<tm1.1Ics>/Nhej1<+> PMID:23207905
- Nlk (nemo like kinase): Nlk<tm1Tbo>/Nlk<tm1Tbo> PMID:11745377
- Notch1 (notch 1): Notch1<tm2Pst>/Notch1<tm2Pst> PMID:18227520
- Notch3 (notch 3): Notch3<tm1Khan>/Notch3<tm1Khan> PMID:15882997
- Patz1 (POZ (BTB) and AT hook containing zinc finger 1): Patz1<tm1.1Welm>/Patz1<tm1.1Welm> PMID:20383150
- Pax1 (paired box 1): Pax1<un-i>/Pax1<un-i> PMID:16093716; Pax1<un-i>/Pax1<+> PMID:16093716
- Pcgf2 (polycomb group ring finger 2): Pcgf2<tm1Hko>/Pcgf2<tm1Hko> PMID:11520462
- Phf20 (PHD finger protein 20): Phf20<Gt(XN131)Byg>/Phf20<Gt(XN131)Byg> PMID:22072714
- Pik3cg (phosphatidylinositol-4,5-bisphosphate 3-kinase catalytic subunit gamma): Pik3cg<tm1Pngr>/Pik3cg<tm1Pngr> PMID:10669416
- Pole3 (polymerase (DNA directed), epsilon 3 (p17 subunit)): Pole3<em1Tbo>/Pole3<em1Tbo> PMID:32553171; Pole3<em2Tbo>/Pole3<em2Tbo> PMID:32553171; Pole3<em3Tbo>/Pole3<em3Tbo> PMID:32553171; 1 more
- Polg (polymerase (DNA directed), gamma): Polg<tm1Prol>/Polg<tm1Prol> PMID:19734452
- Prkdc (protein kinase, DNA activated, catalytic polypeptide): Prkdc<tm1Fwa>/Prkdc<tm1Fwa> PMID:9768756
- Ptcra (pre T cell antigen receptor alpha): Ptcra<tm1.1Shoy>/Ptcra<tm1.1Shoy> PMID:21030681; Ptcra<tm1(icre)Hjf>/Ptcra<tm1(icre)Hjf> PMID:23509324
- Ptpn2 (protein tyrosine phosphatase, non-receptor type 2): Ptpn2<tm1Mtr>/Ptpn2<tm1Mtr> PMID:22590589; Ptpn2<tm2.1Ttig>/Ptpn2<tm2.1Ttig> PMID:22590589
- Ptpn6 (protein tyrosine phosphatase, non-receptor type 6): Ptpn6<em1.1Shoy>/Ptpn6<em1.1Shoy> PMID:27670070
- Ptprc (protein tyrosine phosphatase receptor type C): Ptprc<tm1Holm>/Ptprc<tm1Holm> PMID:8666928; Ptprc<tm1Mak>/Ptprc<tm1Mak> PMID:8334701
- Rag2 (recombination activating gene 2): Rag2<tm1Fwa>/Rag2<tm1Fwa> PMID:10523604; Rag2<tm1Tgi>/Rag2<tm1Tgi> PMID:12618483
- Rap1gds1 (RAP1, GTP-GDP dissociation stimulator 1): Rap1gds1<tm1Ytk>/Rap1gds1<tm1Ytk> PMID:10793158
- Rasgrp1 (RAS guanyl releasing protein 1): Rasgrp1<tm1Jstn>/Rasgrp1<tm1Jstn> PMID:16301621
- Rassf5 (Ras association (RalGDS/AF-6) domain family member 5): Rassf5<tm1Kina>/Rassf5<tm1Kina> PMID:15361866
- Ripk1 (receptor (TNFRSF)-interacting serine-threonine kinase 1): Ripk1<tm1Led>/Ripk1<tm1Led> PMID:9529147
- Rnf8 (ring finger protein 8): Rnf8<Gt(RRR260)Byg>/Rnf8<Gt(RRR260)Byg> PMID:20385750; Rnf8<Gt(AS0574)Wtsi>/Rnf8<Gt(AS0574)Wtsi> PMID:20385750
- Rorc (RAR-related orphan receptor gamma): Rorc<tm1Litt>/Rorc<tm1Litt> PMID:28846085
- Runx1 (runt related transcription factor 1): Runx1<tm3(Runx3)Toku>/Runx1<tm3(Runx3)Toku> PMID:15713794; Runx1<tm1Yg>/Runx1<tm1Yg> PMID:17626615; Runx1<tm3Itan>/Runx1<tm3Itan> PMID:21178013
- Runx2 (runt related transcription factor 2): Runx2<tm1Kish>/Runx2<tm1Kish> PMID:9182763
- Satb1 (special AT-rich sequence binding protein 1): Satb1<tm1Kos>/Satb1<tm1Kos> PMID:10716941
- Serpini2 (serine (or cysteine) peptidase inhibitor, clade I, member 2): Serpini2<pq>/Serpini2<pq> PMID:16184191
- Socs1 (suppressor of cytokine signaling 1): Socs1<tm1Jni>/Socs1<tm1Jni> PMID:10490100
- Spi1 (Spi-1 proto-oncogene): Spi1<tm1.3Dgt>/Spi1<tm1.3Dgt> PMID:16311598; Spi1<tm1Ram>/Spi1<tm1Ram> PMID:8896458
- Spns2 (SPNS lysolipid transporter 2, sphingosine-1-phosphate): Spns2<tm1Tni>/Spns2<tm1Tni> PMID:22723910
- Stat3 (signal transducer and activator of transcription 3): Stat3<tm1Dnl>/Stat3<tm1Dlv> PMID:14673173
- Stat5b (signal transducer and activator of transcription 5B): Stat5b<tm1Hwd>/Stat5b<tm1Hwd> PMID:9841920
- Tacc3 (transforming, acidic coiled-coil containing protein 3): Tacc3<tm1Jni>/Tacc3<tm1Jni> PMID:11847113
- Tcf12 (transcription factor 12): Tcf12<tm2Zhu>/Tcf12<tm2Zhu> PMID:10958665; Tcf12<tm1Zhu>/Tcf12<tm1Zhu> PMID:10958665
- Tcra (T cell receptor alpha chain): Tcra<Ln1Ogu>/Tcra<+> PMID:17785826
- Themis (thymocyte selection associated): Themis<tm1Gasc>/Themis<tm1Gasc> PMID:19597499; Themis<tm1Hasu>/Themis<tm1Hasu> PMID:19805304
- Traf2 (TNF receptor-associated factor 2): Traf2<tm1Mak>/Traf2<tm1Mak> PMID:9390694
- Traf3 (TNF receptor-associated factor 3): Traf3<tm1Bal>/Traf3<tm1Bal> PMID:8934568
- Traf3ip3 (TRAF3 interacting protein 3): Traf3ip3<tm1b(KOMP)Wtsi>/Traf3ip3<tm1b(KOMP)Wtsi> PMID:26195727
- Tusc2 (tumor suppressor 2, mitochondrial calcium regulator): Tusc2<tm1Avi>/Tusc2<tm1Avi> PMID:28351997
- Twsg1 (twisted gastrulation BMP signaling modulator 1): Twsg1<tm1Nosa>/Twsg1<tm1Nosa> PMID:12665593
- Vav1 (vav guanine nucleotide exchange factor 1): Vav1<tm1Tyb>/Vav1<tm1Tyb> PMID:14623913
- Wipf1 (WAS/WASL interacting protein family, member 1): Wipf1<tm1Geha>/Wipf1<tm1Geha> PMID:11869681
- Wnt1 (WNT family member 1): Wnt1<tm1Brd>/Wnt1<tm1Brd> PMID:11920562
- Wnt4 (WNT family member 4): Wnt4<tm1Amc>/Wnt4<tm1Amc> PMID:11920562
- Xrcc6 (X-ray repair cross complementing 6): Xrcc6<tm1Fwa>/Xrcc6<tm1Fwa> PMID:9390689
- Zeb1 (zinc finger E-box binding homeobox 1): Zeb1<tm2Yhi>/Zeb1<tm2Yhi> PMID:9389660; Zeb1<tm1Yhi>/Zeb1<tm1Yhi> PMID:9126927

Further genes annotated to more specific terms (11):
Arhgap45, Bcl11a, Mcm4, Msi2, Prkch, Prkcq, Snrnp40, Syk, Tle4, Tsc22d3, Zbtb1

Phenotype: decreased thymocyte number
fewer than expected number of immature T cells located in the thymus
Identifier: MP:0000715
Synonyms: reduced thymocyte number
Parent terms: is a abnormal thymus morphology; is a decreased T cell number
Child terms with annotated genes: decreased DN1 thymic pro-T cell number (10); decreased DN2 thymocyte number (7); decreased DN3 thymocyte number (6); decreased DN4 thymocyte number (9)
